Organism: Homo sapiens
Source: Harmonizome dataset GWASdb SNP-Disease Associations
Set type: disease
Association: gene-disease associations by manual GWAS curation
Measurement: genetic association by data aggregation from genome-wide association and other genetic association studies

Genes (14):
- HLA-DQA1 (major histocompatibility complex, class II, DQ alpha 1)
- APOL1 (apolipoprotein L1)
- PLA2R1 (phospholipase A2 receptor 1)
- PSMB8 (proteasome 20S subunit beta 8)
- MTMR3 (myotubularin related protein 3)
- TNFSF13 (TNF superfamily member 13)
- CFH (complement factor H)
- MPDU1 (mannose-P-dolichol utilization defect 1)
- HORMAD2 (HORMA domain containing 2)
- ACOXL (acyl-CoA oxidase like)
- IGHMBP2 (immunoglobulin mu DNA binding protein 2)
- BBS9 (Bardet-Biedl syndrome 9)
- HLA-DPB1 (major histocompatibility complex, class II, DP beta 1)
- PIGR (polymeric immunoglobulin receptor)

Set: glomerulonephritis
A nephritis that causes inflammation of the glomeruli located_in kidney. (Human Disease Ontology, DOID_2921)
Link: http://jjwanglab.org/gwasdb/gwasdb2/gwasdb2/go_trait/DOID:2921
